Organism: Rattus norvegicus
Source: Reactome, Enrichment Map gene sets
Note: members projected from human orthologs

Genes (13):
- Agmo (alkylglycerol monooxygenase)
- Dgat1 (diacylglycerol O-acyltransferase 1)
- Dgat2 (diacylglycerol O-acyltransferase 2)
- Gk (glycerol kinase)
- Gk2 (glycerol kinase 2)
- Gpam (glycerol-3-phosphate acyltransferase, mitochondrial)
- Gpat2 (glycerol-3-phosphate acyltransferase 2, mitochondrial)
- Gykl1 (glycerol kinase-like 1)
- Lpin1 (lipin 1)
- Lpin2 (lipin 2)
- Lpin3 (lipin 3)
- Mogat1 (monoacylglycerol O-acyltransferase 1)
- Mogat2 (monoacylglycerol O-acyltransferase 2)

Pathway: Triglyceride biosynthesis
Identifier: 10184075
